# ovarian follicle stage IV

Organism: Danio rerio
Source: ZFIN single-gene phenotypes, by affected structure or process
Aspect: zebrafish anatomy

Stage IV follicles (690-730 microns) contain a stage 4 oocyte and are considered mature.

Genes whose perturbation gives this phenotype (17):
- adamts9 (ADAM metallopeptidase with thrombospondin type 1 motif, 9): (absent) adamts9<ecu9/ecu9> (TU) ZDB-PUB-190406-18; (absent) adamts9<ecu8/ecu8> (TU) ZDB-PUB-190406-18
- ahr2 (aryl hydrocarbon receptor 2): (degenerate) ahr2<osu1/osu1> (SPF 5-D) ZDB-PUB-180302-7; (decreased amount) ahr2<osu1/osu1> (SPF 5-D) ZDB-PUB-180302-7
- amh (anti-Mullerian hormone): (decreased amount) amh<b1375/b1375> (AB) ZDB-PUB-190811-4; (decreased amount) amh<uc28/uc28> (AB) ZDB-PUB-190811-4
- cox7a2l (cytochrome c oxidase subunit 7A2 like): (decreased amount) cox7a2l<brn1/brn1> ZDB-PUB-200606-11; (decreased amount) cox7a2l<brn2/brn2> ZDB-PUB-200606-11
- esr1 (estrogen receptor 1): (absence due to degeneration) esr1<zf2164/zf2164> ZDB-PUB-181016-10
- fshb (follicle stimulating hormone subunit beta): (decreased amount) fshb<zf686/zf686> ZDB-PUB-151010-1
- fshr (follicle stimulating hormone receptor): (absent) fshr<zf687/zf687> ZDB-PUB-151010-1
- gdf9 (growth differentiation factor 9): (absent) gdf9<umo18/umo18> ZDB-PUB-221216-26
- gper1 (G protein-coupled estrogen receptor 1): (increased amount) gper1<ecu18/ecu18> (AB) ZDB-PUB-210402-2
- lepr (leptin receptor): (increased amount) lepr<sa12953/sa12953> ZDB-PUB-220210-10
- lhb (luteinizing hormone subunit beta): (absent) lhb<zf592/zf592> ZDB-PUB-140923-17; (absent) lhb<zf592/+> ZDB-PUB-140923-17; (decreased amount) lhb<ihb348/ihb348> ZDB-PUB-190724-5
- lhcgr (luteinizing hormone/choriogonadotropin receptor): (increased amount) lhcgr<zf593/zf593> ZDB-PUB-140923-17
- mettl3 (methyltransferase like 3): (decreased amount) mettl3<ihb307/ihb307> (AB) ZDB-PUB-171204-45; (decreased amount) mettl3<ihb306/ihb306> (AB) ZDB-PUB-171204-45; (increased amount) mettl3<ihb306/ihb306> (AB) ZDB-PUB-171204-45; 1 more
- pgr (progesterone receptor): (decreased amount) pgr<ecu3/ecu3> ZDB-PUB-181004-4; (decreased amount) pgr<ecu1/ecu1> ZDB-PUB-191006-2; (decreased amount) pgr<zf723/zf723> ZDB-PUB-180113-12
- pgrmc1 (progesterone receptor membrane component 1): (decreased amount) pgrmc1<ecu4/ecu4> ZDB-PUB-181016-9; (increased amount) pgrmc1<ecu4/ecu4> ZDB-PUB-181016-9
- pgrmc2 (progesterone receptor membrane component 2): (decreased amount) pgrmc2<ecu10/ecu10> ZDB-PUB-190714-8
- sox3 (SRY-box transcription factor 3): (decreased amount) sox3<whu102/whu102> ZDB-PUB-181228-6; (decreased amount) sox3<whu101/whu101> ZDB-PUB-181228-6

Further genes annotated to more specific terms (9):
- ar (androgen receptor)
- bmpr1bb (bone morphogenetic protein receptor type 1Bb)
- cyp11c1 (cytochrome P450, family 11, subfamily C, polypeptide 1)
- ddx5 (DEAD-box helicase 5)
- epg5 (ectopic P-granules 5 autophagy tethering factor)
- foxp3a (forkhead box P3a)
- gsdf (gonadal somatic cell derived factor)
- nedd8 (NEDD8 ubiquitin like modifier)
- pex2 (peroxisomal biogenesis factor 2)

Identifier: ZFA:0001264
Synonyms: mature ovarian follicle; ovarian follicle stage 4
Parent terms: is a ovarian follicle
Child terms with annotated genes: oocyte stage IV (14)
